FAM200B (zinc finger BED-type containing 11)
Homo sapiens, ChEA3, GTEx co-expression library

Content: the 300 genes whose expression follows the factor's most closely across GTEx samples

Co-expressed genes (300):
GPR27 C18orf32 IGIP COA5 BEX4 C12orf76 ARL3 GET1 PHACTR3 JAKMIP2 TMEFF1 TCEAL7 ANKS1B KLHL2 OMG GABARAPL2 PRKACB ASPHD1 ABI2 PPP2R2B WDFY3-AS2 GDAP1 ZNF667-AS1 RAB39B CADM2
TCEAL2 FAM169A MED29 LINC00641 LOH12CR2 TERF2IP PAAF1 SCD5 ZFP90 KBTBD6 PCDH9 KBTBD11 HDHD2 TBCB ZIM2-AS1 PHYHIPL SYT11 FAM168A AMER2 POU3F3 WASF3 GNAZ KLHL32 TRIM2 PANTR1
NLGN3 MAGI2 SERINC1 ZNF582-DT BEX2 GNAO1 LASP1NB GMFB DLL3 CEP15 NPAS3 MIR9-2HG LHFPL3 LRRC4B DSCAM MAP6 TSR2 MORN4 ZNF428 CTNND2 DCLK2 MRFAP1L1 ENOPH1 SCOC PCYT1B
BEX3 MAPK10 PLPPR1 PRTFDC1 MTURN FMN2 KCNIP1 SPOCK3 CSRNP3 VSTM2B NORAD RFTN2 SEC62 GPM6B LSAMP ATAT1 FEZ1 KIAA0319 OSER1-DT FBXO2 NAT14 FAM171B FRRS1L DNAJC6 TSPYL4
DNAL1 DSCAML1 PREPL ITPK1 SCN3A HMGCLL1 RAB11FIP4 PLEKHB1 FAM217B LRRTM2 CALM2 CPT1C GDF1 TTBK1 ASTN1 GDI1 ADGRB3 SCAMP1 NR4A2 ATP9A FAM228B CDIP1 LGI1 BRD3OS ARNT2
KIF5C CPE ASB3 ASIC1 CACNG7 LIX1 OLIG1 CCP110 STMN3 APLP1 MT3 IDNK NALCN PEA15 OLIG2 GPR19 BAALC GPRASP3 GRIA2 DPYSL2 SHISA7 CCDC13-AS1 ARHGEF26-AS1 RIPPLY2 ADAP1
NACAD RASGEF1A BEX1 GNAQ NIM1K CLIP2 SERP2 ZC3H12B NCAM2 MTCL3 ABAT LRRTM3 NDP PTPRA KIF1A SLC7A14 SEC61A2 GOLGA7 POU3F2 NALF1 SEPTIN7 GABBR1 SEPTIN4 LINC01122 MDGA2
THYN1 PPP5D1P CORO2B REEP2 AGAP1 HCN2 WDR11-DT BAIAP2-DT ROGDI NRSN1 THRA GRM3 ROM1 OTUD6B-AS1 KIAA0408 RAP1GDS1 PPFIA2 FGF1 TNR ATP6V0E2 SNTG1 GRID1 RUNDC3A FAM181B KIRREL3
SHTN1 FAM219A MRFAP1 MTMR7 GRIK4 PIANP KHDC1 WDR17 DNM3 GDF11 SNAP25-AS1 CASD1 FAM107A RUFY3 DLG2 QTMAN CLASP2 RAB40B ARL6IP1 RNF11 LINC00320 TPPP HABP4 CAMTA1 DYNLL2
NECAB1 LYSMD2 FAM171A1 ATP6V1C1 ATG4C MIR9-1HG PIGX OCIAD1 LMTK3 CCDC106 MEGF10 TMEFF2 CNTN1 TSPAN7 CTXN2 JPH4 SNX27 METRN FAM149B1 PSMD10 RTN3 GPRC5B KIF3A CRMP1 PNMA8A
SLC24A2 TMEM179 PURG B4GALNT4 LINC00237 DLG4 RALYL CELF4 RAP2A SARAF CDK5 PPP2R2C NYAP1 MTSS2 ZBTB8B EID2B BEND6 BRSK1 GABRB3 BTBD8 APC2 HDGFL3 TMOD2 SORCS3 SERGEF
SCRN1 TCEA2 DENND5A CA11 BDNF-AS SUGT1 LRRC4C SMIM45 SLCO1A2 SLC22A17 EPB41L1 MYT1L CSMD3 CHST10 RNR2 FRMD5 FKBP1B SLC35A5 JAKMIP3 RUNDC3B LINC01574 TAGLN3 TMEM126B CPNE6 HAGHL
